negative regulation of synapse organization
Homo sapiens, Gene Ontology annotations

Any process that stops, prevents or reduces the frequency, rate or extent of synapse organization.

Identifier: GO:1905809
Synonyms: down regulation of synapse development; down regulation of synapse organisation; down regulation of synapse organization; down-regulation of synapse development; down-regulation of synapse organisation; down-regulation of synapse organization
Parent terms: is a regulation of synapse organization; is a negative regulation of cellular component organization
Regulates: negatively regulates synapse organization
Child terms with annotated genes: negative regulation of synapse assembly (10); negative regulation of postsynaptic membrane organization (1); negative regulation of synapse maturation (2)
Aspect: biological process
Evidence codes: IEA electronic annotation; IGI genetic interaction; IMP mutant phenotype; TAS traceable author statement

Genes annotated directly (2):
- MDGA2 (MAM domain containing glycosylphosphatidylinositol anchor 2): involved in, IMP PMID:41570816
- PGRMC1 (progesterone receptor membrane component 1): involved in, IEA

Complexes and other annotated entities (6):
- Amyloid-beta protein 40 complex: involved in, TAS PMID:26224839
- Amyloid-beta protein 40 oligomeric complex: involved in, TAS PMID:26224839
- Amyloid-beta protein 40/42 complex: involved in, TAS PMID:26224839
- Amyloid-beta protein 40/42 oligomeric complex: involved in, TAS PMID:26224839
- Amyloid-beta protein 42 complex: involved in, TAS PMID:26224839
- Amyloid-beta protein 42 oligomeric complex: involved in, IGI with UniProtKB:P70580 (occurs in hippocampal formation; occurs in cerebral cortex) PMID:25390368; TAS PMID:26224839

Further genes annotated to more specific terms (13):
- APOE (apolipoprotein E)
- ARHGEF15 (Rho guanine nucleotide exchange factor 15)
- CBLN1 (cerebellin 1 precursor)
- CLSTN3 (calsyntenin 3)
- DKK1 (dickkopf Wnt signaling pathway inhibitor 1)
- EPHA7 (EPH receptor A7)
- NEGR1 (neuronal growth regulator 1)
- NEUROD2 (neuronal differentiation 2)
- PTPN13 (protein tyrosine phosphatase non-receptor type 13)
- ROBO2 (roundabout guidance receptor 2)
- SLIT1 (slit guidance ligand 1)
- TLR2 (toll like receptor 2)
- WNT5A (Wnt family member 5A)
